microRNA set: Highly expressed in Endothelial cell retinal microvascular
Species: Rattus norvegicus
Database: miEAA, Cellular miRNAome Highly expressed mature

microRNAs (8):
- rno-miR-19b-3p
- rno-miR-27a-3p
- rno-miR-21-5p
- rno-miR-126a-5p
- rno-miR-181a-5p
- rno-miR-126a-3p
- rno-miR-100-5p
- rno-miR-30a-5p
